Organism: Caenorhabditis elegans
Source: Gene Ontology annotations
Aspect: biological process
Evidence codes: IMP mutant phenotype

Genes annotated directly (2):
- jun-1 (BZIP domain-containing protein;Transcription factor jun-1): involved in, IMP (has input UniProtKB:R4I3J1; has input ttm-2; has input hsp-4) PMID:21408619; IMP (has input UniProtKB:R4I3J1; has input xpb-1) PMID:21408619
- kgb-1 (GLH-binding kinase 1): involved in, IMP (has input UniProtKB:R4I3J1; has input xpb-1) PMID:21408619

GO term: positive regulation of RNA splicing
Any process that activates or increases the frequency, rate or extent of RNA splicing.
Identifier: GO:0033120
Parent terms: is a positive regulation of gene expression; is a regulation of RNA splicing
Regulates: positively regulates RNA splicing
